# monoacylglycerol catabolic process

Organism: Bos taurus
Source: Gene Ontology annotations
Aspect: biological process
Evidence codes: IBA biological aspect of ancestor; IEA electronic annotation; ISS sequence or structural similarity

The chemical reactions and pathways resulting in the breakdown of monoacylglycerol, any ester of glycerol in which any one of its hydroxyl groups has been acylated with a fatty acid, the other being non-esterified.

Genes annotated directly (4):
- ABHD12 (abhydrolase domain containing 12, lysophospholipase): involved in, ISS; IBA; IEA
- ABHD12B (abhydrolase domain containing 12B): involved in, IBA
- ABHD16A (abhydrolase domain containing 16A, phospholipase): involved in, IBA; IEA; ISS
- ABHD6 (abhydrolase domain containing 6, acylglycerol lipase): involved in, ISS; IEA

Identifier: GO:0052651
Synonyms: monoacylglycerol breakdown; monoacylglycerol catabolism; monoacylglycerol degradation
Parent terms: is a monoacylglycerol metabolic process; is a acylglycerol catabolic process
